Decreased serum bicarbonate concentration
Homo sapiens, Human Phenotype Ontology gene annotations

An abnormal reduction of the concentration of bicarbonate, HCO3[-], in the circulation.

Identifier: HP:0032066
Synonyms: Decreased serum HCO3 concentration
Parent terms: is a Abnormal circulating bicarbonate concentration

Genes with this phenotype in their diseases (4):
- ATP6V1B1 (ATPase H+ transporting V1 subunit B1): renal tubular acidosis, distal, 2, with progressive sensorineural hearing loss (OMIM:267300, 7/7)
- CPT2 (carnitine palmitoyltransferase 2): carnitine palmitoyl transferase II deficiency, neonatal form (OMIM:608836, 1/2)
- SLC4A4 (solute carrier family 4 member 4): autosomal recessive proximal renal tubular acidosis (OMIM:604278, 1/1)
- WNK1 (WNK lysine deficient protein kinase 1): pseudohypoaldosteronism type 2C (OMIM:614492, 10/10)
